ACOT11 (Homo sapiens): relations recorded in MSigDB transcription factor motif sets

ACOT11 has its expression controlled by MAZ; SP1; TCF3.